Organism: Bos taurus
Source: Gene Ontology annotations
Aspect: biological process
Evidence codes: IBA biological aspect of ancestor; IEA electronic annotation; ISS sequence or structural similarity

Genes annotated directly (4):
- AIRE (autoimmune regulator): involved in, IEA; IBA
- GPR183 (G protein-coupled receptor 183): involved in, ISS; IEA
- MEF2C (myocyte enhancer factor 2C): involved in, ISS
- TFE3 (transcription factor binding to IGHM enhancer 3): involved in, IEA; ISS

Genes annotated directly: involved in, IBA (30):
P07348, A0A3Q1LPD3, IFN-TAU, IFNAG, IFNAB, IFNB3, IFNB1, IFNB2, IFNW1, LOC112447878, IFNAH, IFNG, IFNAA, LOC523244, LOC132345931, INFAF, IFNT2, LOC523509, IFNAD, IFNK, LOC618947, LOC112445660, TRAF3IP2, LOC784525, LOC783912,
IFNE, IFNT3, IFN-tau-c1, LOC781948, IFNAC

Genes annotated directly: involved in, IEA (4):
- ALOX5 (arachidonate 5-lipoxygenase)
- FOXJ1 (forkhead box J1)
- TFEB (transcription factor EB)
- TNFRSF21 (TNF receptor superfamily member 21)

Further genes annotated to more specific terms (104):
A0A3Q1LPG0, A0A3Q1LTY4, A0A3Q1M3L6, ANG, BPIFA1, C1QA, C1QB, C1R, C1S, C2, C3, C4A, C4B, C5, C6, C7, C8A, C8G, C9, CAMP, CATHL1, CATHL2, CATHL4, CATHL5, CATHL6,
CCL11, CCL2, CCL21, CCL26, CCL27, CCL3, CCL4, CCL5, CCL8, CD81, CFB, CFD, CFH, CFI, CHGA, COLEC11, CXCL5, CXCL8, ELANE, F1MJU1, F2RL1, FAM3A, FCN1, G3MWH4, G3MX02,
G3N080, G3N0F3, G8JKZ9, GAPDH, GZMK, H2AC12, H2BC11, H2BC12, H2BC15, H2BC26, HRG, HSTN, KLK5, KLK7, KRT1, LOC100297044, LOC100336868, LOC504773, LOC505033, LOC508666, LOC512548, LOC519737, LOC616323, LOC616364, LPO,
LTF, MASP1, MASP2, MBL1, MBL2, P62808, P80343, PF4, PGLYRP1, PGLYRP4, PLA2G1B, PPBP, PXDN, REG3A, RNASE4, RNASE6, RPL30, S100A12, S100A9, STATH, TF, WFDC10A, WFDC10B, WFDC15B, WFDC18,
WFDC3, WFDC5, XCL2, ZP3

GO term: humoral immune response
An immune response mediated through a body fluid.
Identifier: GO:0006959
Parent terms: is a immune response
Child terms with annotated genes: humoral immune response mediated by circulating immunoglobulin (11); complement activation (30); antimicrobial humoral response (75)
